# Lhermitte-Duclos disease

Organism: Homo sapiens
Source: DisGeNET, all sources
Class: Neoplastic Process

Score 0.3 or more (2):
- PTEN (phosphatase and tensin homolog)
- FGFR2 (fibroblast growth factor receptor 2)

Score 0.1 to 0.3 (2):
- EGFR (epidermal growth factor receptor)
- PIK3CA (phosphatidylinositol-4,5-bisphosphate 3-kinase catalytic subunit alpha)

Score below 0.1, mostly text-mined (37):
VDR, COL9A2, ACAN, MMP3, GDF5, TNFSF10, ADAMTS4, AKT1, FAS, FASLG, COL9A3, COL11A1, FGFR1, FGFR3, MTOR, HIF1A, IL1A, IL10, SMAD4, MMP2, MMP13, MT-CO2, PRKN, TIMP1, TNF,
CILP, PPM1D, TNFRSF10A, IL18RAP, CHST3, ADAMTS3, ADAMTS5, ASPN, TSLP, VESTAR, MIR100, MIR589

UMLS: C0391826
